Organism: Homo sapiens
Source: Harmonizome dataset TargetScan Predicted Nonconserved microRNA Targets
Set type: microRNA
Association: target gene-microRNA associations predicted using nonconserved miRNA seed sequences
Measurement: association by computational motif search

Genes (131):
PHF8, GATAD2B, CTIF, MARVELD2, KPLCE, GNAQ, ASB16-AS1, ERO1B, L3MBTL2, STPG3, FEZ1, AKAP6, MTNAP1, REXO4, USP4, C11orf68, EBF4, CANT1, UNC5B, RNF207, TMEM253, RNPEP, PLIN4, ZNF488, WBP1L,
C3orf18, PRMT2IP, RAB27A, TSPAN33, TAF9B, PAFAH1B2, PRR18, MDM2, FCRL1, HOXB8, BLK, KMT5A, KCNC3, FLNA, SACK1H, STK35, CEND1, HOXB9, SCARF2, ZNF619, OPRM1, BCORL1, SNX24, SLC1A7, INSL3,
KANK2, HABP4, FBXW9, EDDM3A, REG3A, TCF7L2, PPARA, NUDT16L1, MINAR1, PEX5, RRAGA, SACK1A, SEMA4D, CCL26, RCVRN, RARG, SPMIP8, GNB1L, LGI2, ZC3H7B, JCHAIN, MOCS1, CLIC5, DUSP4, GALNT16,
GLDN, UBA5, CERS2, MVB12B, PIK3IP1, PEAK3, ACP2, COPS7A, PLIN1, CYP2E1, MCOLN1, TRIM32, ATXN7L1, TMEM59L, PABPC1L2B, PABPC1L2A, MKLN1, HSF1, SIX3, SLC6A2, SEPTIN6, ST3GAL1, NR5A1, S1PR3, CDKN2A,
SRRM3, INPPL1, ARB2A, SLCO5A1, ARHGEF6, GZMB, GSTM2, KIF1C, PARVA, ADCY9, VCF2, EPB41L4B, PITPNM3, RAX, ERI3, PLEKHM1, PIK3CD, NUFIP2, PIGL, SLC24A4, UBL5, ACO2, S1PR4, CTSF, TUBB4A,
PTPRCAP, KANSL3, HYAL3, PHLDB1, EGFR, TSPAN17

Set: hsa-miR-4781-5p
Link: http://www.targetscan.org/cgi-bin/targetscan/vert_70/targetscan.cgi?mirg=hsa-miR-4781-5p
